GO term: negative regulation of endothelial cell proliferation
Species: Danio rerio
Database: Gene Ontology annotations
Description: Any process that stops, prevents, or reduces the rate or extent of endothelial cell proliferation.
Identifier: GO:0001937
Synonyms: down regulation of endothelial cell proliferation; down-regulation of endothelial cell proliferation; downregulation of endothelial cell proliferation
Parent terms: is a regulation of endothelial cell proliferation; is a negative regulation of epithelial cell proliferation
Regulates: negatively regulates endothelial cell proliferation
Aspect: biological process
Evidence codes: IBA biological aspect of ancestor

Genes annotated directly (3):
- cnmd (chondromodulin): involved in, IBA
- thbs1b (thrombospondin 1b): involved in, IBA
- cav1 (caveolin 1): involved in, IBA
